# response to nickel cation

Organism: Mus musculus
Source: Gene Ontology annotations
Aspect: biological process
Evidence codes: IEA electronic annotation; IMP mutant phenotype; ISO sequence orthology

Any process that results in a change in state or activity of a cell or an organism (in terms of movement, secretion, enzyme production, gene expression, etc.) as a result of a nickel cation stimulus.

Genes annotated directly (4):
- Alas1 (aminolevulinic acid synthase 1): involved in, IEA
- Cacna1g (calcium channel, voltage-dependent, T type, alpha 1G subunit): acts upstream of or within, IMP PMID:16690884
- Hspa8 (heat shock protein family A (Hsp70) member 8): involved in, IEA
- Lct (lactase): involved in, ISO

Identifier: GO:0010045
Synonyms: response to nickel
Parent terms: is a response to metal ion
